Organism: Saccharomyces cerevisiae
Source: YeastEnrichr library GO Molecular Function 2018
Set type: genes annotated to a Gene Ontology molecular function

Genes (43):
SPO14 VPS27 YPT35 ARC1 CDC3 BEM1 ATG20 OSH6 SNX41 VPS501 MON1 EGD2 VPS74 VPS17 TFB1 ATG21 BEM3 SNX3 VAM7 SNX4 CDC11 CCZ1 FAB1 GGA2 HSV2
PEP7 RGD1 VPS5 ENT3 MDM1 CDC12 CDC33 MSS4 PIB1 ATG2 NVJ3 ATG18 MVP1 CDC10 KES1 SEC2 ATG27 PMP3

Set: phosphatidylinositol phosphate binding (GO:1901981)
